Organism: Homo sapiens
Source: miEAA, HMDD precursor

microRNAs (54):
hsa-mir-155, hsa-mir-34a, hsa-mir-144, hsa-mir-1271, hsa-mir-21, hsa-mir-192, hsa-mir-30c-2, hsa-mir-25, hsa-mir-595, hsa-mir-15a, hsa-mir-2861, hsa-mir-369, hsa-mir-151a, hsa-let-7a-5p, hsa-mir-141, hsa-mir-221, hsa-mir-222, hsa-mir-7-2, hsa-mir-623, hsa-let-7e, hsa-mir-30a, hsa-mir-718, hsa-mir-30e, hsa-mir-200a, hsa-mir-20a,
hsa-mir-1179, hsa-mir-146a, hsa-mir-375, hsa-mir-199b, hsa-mir-181a-2, hsa-mir-135b, hsa-mir-34c, hsa-mir-486-1, hsa-mir-451a, hsa-mir-204, hsa-mir-182, hsa-mir-361, hsa-mir-29a, hsa-mir-214, hsa-mir-130b, hsa-mir-96, hsa-mir-99b, hsa-mir-409, hsa-mir-520a, hsa-let-7b, hsa-mir-551b, hsa-mir-4728, hsa-mir-10a, hsa-mir-34b, hsa-mir-140,
hsa-mir-31, hsa-mir-146b, hsa-mir-150, hsa-mir-183

microRNA set: Carcinoma, Thyroid, Papillary
